YES1
Homo sapiens, Harmonizome dataset Pathway Commons Protein-Protein Interactions

YES proto-oncogene 1, Src family tyrosine kinase. This gene is the cellular homolog of the Yamaguchi sarcoma virus oncogene. The encoded protein has tyrosine kinase activity and belongs to the src family of proteins. This gene lies in close proximity to thymidylate synthase gene on chromosome 18, and a corresponding pseudogene has been found on chromosome 22. [provided by RefSeq, Jul 2008] (NCBI Entrez Gene Database, 7525)

Link: http://www.ncbi.nlm.nih.gov/gene/7525
Set type: interacting protein
Association: protein-protein associations from low-throughput or high-throughput protein-protein interaction data
Measurement: association by data aggregation

Genes (1215):
AURKB, PXN, TUBA3C, SDCBP, SEC22B, RANBP1, ARHGAP32, RPL10A, SF3B1, RPS28, SEPTIN7, NDUFV2, UBC, CCT4, BAG6, SPHK1, GNAO1, PRPF3, MCM6, ROCK1, FEN1, EIF3K, PAFAH1B2, PFDN2, SUPT5H,
RPA1, NUDC, HSPA8, ATP6V1B2, RPL4, PLK4, ACSM3, POLR1G, BMP2K, XPO5, MAPK11, CPNE8, GTF2B, CBLB, DPY30, KIT, CLIC1, RAN, BLK, PFKFB3, PDPK1, RPS6, RPS15, RPS4X, ACO2,
EIF4B, VIM, SF3A3, JAK2, MRTO4, GLRX3, H4C6, RPL11, KARS1, CSNK1E, CSNK1D, RPS14, APLP1, EIF3C, CKAP5, RPS23, KIF26A, H1-5, AIMP2, MYH9, IPO4, PRKAB1, TRRAP, AKR7A2, SNRPA1,
KDR, RPS17, UCK2, GSTP1, LDHB, CSNK1G3, KRT19, EIF4A1, PDE4A, MEMO1, EGFR, TTN, DDX21, NOP56, CCT7, FSCN1, SET, PSMA2, CSNK1A1, ESD, DHX30, KRT8, FASLG, CAMK2G, RFC4,
HK2, ACTB, PCBP1, TUBB2A, PTPRE, MYL12B, RPL14, CCNH, MAP3K2, KRT17, EREG, VDAC1, CAD, IGKC, IGLC3, VPS26A, MAPRE1, MET, ESYT1, HEATR1, LIMK1, SRP14, SPTBN1, BTK, GAB2,
SUB1, EEF1A2, RPS6KA6, RPL23A, ALPK3, PSMB5, PPP2R1A, CDK2, BOLA2, TNK2, HCLS1, MACF1, MIF, IGF2R, NOP10, KIF2C, TUBA4A, HSPE1, PDAP1, ACACA, CD28, RBM3, LYN, COPB1, TP53BP2,
IGLC6, STXBP3, SOS1, RAB11FIP5, EFNA1, HDAC1, SNRNP200, INSR, UBA52, HP1BP3, POLR2E, GSTK1, VPS35, ETF1, PSME3, TLN1, H2AC21, BCAR3, PRPS2, NGEF, CAPNS1, FN1, FCGR2A, MCM7, NDUFS3,
ANXA1, MARK1, PELP1, RPS2, AARS1, FES, NTRK1, ERBB3, CYCS, DHRS2, PDCD5, PDGFRB, CORO1C, KIDINS220, FAF2, HSPA5, NUP93, PSMA3, P4HB, BRD3, MAP2K2, ILF3, SAR1A, LDHA, CNBP,
ATP5F1C, G6PD, AFDN, AGFG1, GFPT1, STAT5A, HNRNPL, ELAVL1, FUBP3, USP24, RAB5C, DDX17, SNRPE, CSNK2B, TEC, AP2A2, STK38, EEF1A1, ARHGEF1, U2AF1, AHRR, DLD, PGK1, CDK9, RPL13,
TUBB6, NRG1, DNAJC7, CAMKK2, SPTAN1, HBEGF, FZD2, MAPK15, RPL19, CTSH, MARK4, NUDT21, ACVR2A, EIF2S1, CSNK1A1L, SNRPD2, PRKD2, YWHAQ, GALE, AZI2, S100A9, TIA1, H3-3A, CSK, BCAR1,
PKP2, CSNK2A1, H2BC11, CCT2, UBR4, PDIA6, ARR3, EMD, STAT1, HSPA7, HNRNPM, GALK1, DNMT1, HNRNPK, YWHAZ, MAPK1, CD46, PPIA, SRSF6, CLTB, CHCHD3, PDHA1, POTEKP, ANXA2, TPM4,
RPLP0, IQGAP1, PTPN13, MDH2, CSNK2A2, HSPB1, RANBP9, CAMK2A, ACVR1, EPHB1, PFKL, EIF4E, VAV2, SRP9, MLLT1, CAV1, AHNAK, SDHA, ITGB1, PSMC6, EIF4A3, NUP155, EIF3I, RPSA, NPM1,
ESYT2, STAT5B, CDK4, FYN, LIMK2, PSMA4, CTTN, BMPR1A, RBM12, SCRIB, ADK, EFNB1, FDFT1, ITGA5, UBB, PAFAH1B3, NUCLEOLIN, DGKZ, CRKL, UBE2L3, SEPTIN9, ACAT1, FARSB, TNFRSF14, SYNCRIP,
KPNA2, VTA1, EPHA5, PPP1CB, APOE, HNRNPH3, GSK3B, LRPPRC, SIPA1, RAVER1, EPS15L1, CAPZB, RAE1, SAG, ATXN10, FRK, DDOST, INPPL1, RAB7A, DGKH, SEC31A, IARS1, NARS1, COQ8A, CD2AP,
CD86, TMPO, CTNND1, TARS1, NUP214, EIF4G1, HSPA9, G3BP1, FLT1, CLIC2, ADAM15, JAK1, SNCA, NQO1, PNP, PHB2, TCOF1, LRP4, PLEC, GIT2, H1-10, CSNK1G1, LIMA1, ARPC4, ZW10,
H2BC17, RPS18, H2BC7, S100A7, CACYBP, CDC42BPA, NAT10, ANKHD1, TOP2A, HSP90AA1, PAN2, ERLIN1, FHL2, SSB, ABL2, SARS1, LASP1, PRKCB, DIAPH1, PMVK, TBKBP1, ACOX3, SND1, PLA2G4A, RACK1,
SNRPF, TCP1, HNRNPD, IGLC2, ERBB4, TFAM, PKMYT1, RPS16, IDI1, EFTUD2, EPHB2, MDN1, DKC1, ZRANB2, LAT2, PAICS, CDKN1B, RPS9, DNAJA1, HBZ, CCT8, POLR1C, PAK1, GAR1, ACP1,
SRM, IGF2BP1, PSMA1, PCM1, MATR3, KANK2, EPHA3, SNAP23, KRT2, SEC23B, TPM3, OCLN, HNRNPH2, ALOX5, MRPS23, ATP2A2, EIF4H, MYH1, CPSF6, AR, PCBP2, RUVBL2, TBC1D15, PCMT1, IGHG2,
EIF2AK1, SEC24C, AP2M1, TNIK, PPP1CA, AP3D1, PKM, RPL38, RPL21, IST1, PRKAA1, ANP32B, CTNNA1, SFN, PSMB2, AP2S1, ATM, HNRNPF, EIF3B, NHP2, KRT16, HBE1, TARDBP, RPS3, EPRS1,
TESK2, SRC, TWF1, PA2G4, EPS15, HMGB1, MYH10, FLNA, H2AC1, DDX5, UBE2M, KHSRP, MAP3K4, EMG1, STAT3, MAP3K1, KRT6A, MYL4, TUBB, KRT14, EIF5, RPL30, DDR1, FAU, CASP8,
CDC42, ILF2, CSNK1G2, DDX47, RPL18, HBA2, NOP58, MPP1, MARK2, H3-4, RPL17, FCGR3A, SMARCA4, HSPG2, ALDH1B1, DAPP1, RPN1, PSMB1, H1-2, RAB35, CLTA, HMGB2, ARPC5, HBG2, LARP1,
RPS19, SRSF1, MCM2, ACTBL2, RPL29, CDK12, NECAP2, HNRNPR, SCAP, RPS6KA3, ITSN2, ITK, CAP1, TK1, PLA1A, NAA38, NEK11, PPT1, PSMD3, ABI1, TTC9C, ITGB4, TUBA1B, TRPV4, SLC25A3,
ADAM12, PRPF4, DVL2, TAOK3, RAP2B, XPOT, IGHG3, TFRC, HNRNPC, EPHA4, GPC1, TYRO3, RSU1, CDK5, RPL31, PPA1, ACTR3, RPS6KA1, ARRB1, CRIPTO, EPB41, RSL1D1, MST1R, YAP1, DECR1,
DGKG, LSM14A, ATP6V1E1, VAV3, PYCR1, STK16, NEDD4, RHOC, AAK1, WNT5A, SFPQ, LSM3, PTK2B, ENO1, DPYSL2, KTN1, SMARCA5, FCGR1A, DDX42, KPNB1, PSMD12, XPO1, RAC1, NDUFA2, POLR1A,
RAB1A, DDX6, EIF3J, SF1, IMPDH2, PIK3R1, ACTN1, RTCB, CBL, GOLGA7, ADAMTSL4, NDUFS1, NRG4, VCL, RPS26, CDCP1, PRKDC, DDX39B, EIF3D, TAOK1, PLCG1, SYK, KIF3A, ROCK2, SNRPD1,
PRDX3, PSMG2, ATAD3B, PIK3CA, ACOT13, CPA1, JUN, KCTD3, ATAD3A, LSM12, PABPC4, KLRG1, PSMD9, RAB10, FLOT1, XRCC6, CLK1, EIF3A, H2BC12L, U2AF2, HSPD1, MAP4, PRKAA2, C2CD5, RPL24,
MARK3, CAMK2B, TTLL12, EPHA1, H2AZ2, SDC3, EPHA2, SEC16A, CORO1B, SLIRP, IGLC1, GAPDH, EIF2B3, RCC2, PIP4K2C, PRMT5, RPS11, PEX19, LONP1, PTPN6, STK4, BMX, ACVR2B, APOBEC3C, EPHB3,
RPS24, COPE, ARRB2, MAP2K1, HMGA1, PSMD2, AFF4, NUP188, CFL1, ALDOA, RPL5, MNAT1, PSMD13, CHMP2A, RPL22, TBK1, PRKCQ, ARF5, RPS6KA2, SNRPD3, PRPF8, DYNLT1, SLC3A2, ADCK1, YWHAB,
CAPRIN1, FER, SLC25A1, LCP1, RAB11B, FGR, DHX16, PSMB6, PDCD6IP, EIF3E, CD80, CHD4, DDX3X, CSN2, MTREX, KRT18, RPL7A, SLA, ZNF512B, FERMT3, GNAI2, PRDX2, TANK, CALD1, ADAM28,
NUP210, EFNB2, RARS1, RAP1B, DCK, SSRP1, PUM1, GSTO1, CLNS1A, VASP, TGM2, RBMX, CCT3, STON2, SNX3, GDI2, MACROH2A1, CCT6A, PPM1B, S100A8, MYL6, TRAP1, STMN1, PSMD11, PKN3,
HDLBP, RPL36, ACTA1, RPL10, MAP3K3, RPS15A, LMNB1, HSPA1B, GRAMD1A, RBBP4, BZW2, CSF1R, TRIM29, PTBP1, ACSL3, MAPK14, PRPF19, HIP1R, LRBA, SART3, PPM1A, CTSD, HNRNPDL, ARPC3, NQO2,
RPL3, TNPO1, MTHFD1, DARS1, RPL27A, GAB1, YWHAE, CD36, CDC37, CPSF7, EEF1D, MCM3, DAB2, ANP32A, COMT, ABCF1, CKAP4, BACH2, RPS25, IGHG1, EEF1B2, ACLY, PRKCG, FASTKD4, NDUFA9,
RAPGEF1, ATP5ME, GNB1L, ACTC1, NDUFA5, MTOR, EEF1E1, SPEG, MARS1, SIK2, RPS6KA4, ULK3, CAMK2D, PECAM1, CBX3, YBX1, HNRNPA3, PPID, HRNR, EGF, ATXN2L, ACTR2, GP6, FLNC, NLK,
RRAS, GP1BB, EIF3F, EDC4, MRPS34, VAV1, STOM, OLA1, DYRK1A, ITGA4, VPS28, DNAJA2, PTPN23, LMNA, CCT5, CLTC, PHKG2, HADHA, IGKV1-5, RHOA, BUB3, MRPS28, KRT10, CD247, NTPCR,
CDK7, RIPK2, H1-4, GCN1, RPL6, UTP18, PTK2, UPF1, ZYX, SSBP1, IPO5, FAS, HSD17B10, AKR1C1, BRAF, PHGDH, NEK9, SLC25A5, ECPAS, PDLIM5, AP2A1, TYK2, H2BC13, CNGA3, MAP3K11,
SCYL2, PI4KA, GAPVD1, DNAJB1, EIF4G2, VCP, CHMP4B, CDK3, PTCH2, SDHB, UBE2N, HNRNPA1, THRAP3, RPL35, GNAI1, NAA15, LYPLA1, POLR2C, DNM2, SEC61B, ATR, APRT, RPL7, MYO18A, DAZAP1,
ABCE1, HIP1, RPS8, RCC1, LGALS1, LARS1, VCAM1, KRT31, GAK, YTHDF2, QARS, ANKRD17, IGF1R, IGHG4, EIF3L, RPLP2, MYBBP1A, ACTN4, EIF5B, DOK2, BROX, WEE1, NHERF1, USP39, IMMT,
AP2B1, RPS7, NCK1, SEPTIN2, S1PR1, FUBP1, EFNB3, KRT1, SNU13, RPS3A, RPL28, IGKV4-1, MRPS6, NONO, TRIM28, CALM1, MRPL13, RAC2, PCNA, EBNA1BP2, FBL, RPL18A, SAR1B, SRSF3, DHX15,
ARAF, PSMC5, SIK3, ALDH18A1, EPHB4, SF3B2, SNRNP70, GART, YARS1, RPA2, FOS, ASNS, DOK1, AURKA, BTC, VDAC2, CIRBP, TUBA1C, ATF2, CTLA4, RPL13A, PABPC1, IPO7, SHC1, YWHAG,
PSMA5, IGF2BP3, WDR36, DBN1, TMX1, DNAH3, RALY, EIF2AK4, ITGAV, PTK6, CAPZA1, PPP1CC, NACA, SMCHD1, GMPS, GTPBP4, MBNL1, RNH1, ACVR1B, COASY, CDK1, VARS1, RGS3, MACROD1, BAG2,
MAPK10, TIAL1, HNRNPH1, DDX18, PSMG1, DYNC1H1, HNRNPA0, PSMB3, CLIC5, WDR77, CNN2, DDX1, KHDRBS1, MAP1B, PDGFB, EEF2, BCR, TMEM94, H2AC13, RPL12, MAPK3, RPL8, CD3G, NCBP1, PFKP,
SLK, DNM1, TIAM1, NCK2, SMAP2, ATP5F1B, TRPV6, DMD, GP2, SRRM2, AKT1, TUBA1A, FLOT2, SPIN1, PDCD10, CDK13, INA, DGKE, BYSL, DCLK3, PDK3, TMOD3, FGFR1, DNAJA3, PIK3R2,
PUF60, S100A11, RPS5, SGK1, TKT, DRG1, RPS21, HBG1, HSP90AB1, BCLAF1, GRB2, SNRPB, ST13, PHB1, PRKAB2, RPS27, MAPK6, CCAR1, RBM14, CDH1, CPNE1, H2AX, PLK1, NPHS1, RTRAF,
CAND1, PRMT1, PTGES3, DCTPP1, NSUN2, FUS, ILK, SRI, ATP5F1A, ARL2, FRYL, IGF2BP2, GANAB, PTPN18, LAT, DIMT1, ABL1, TSR1, VAPA, QKI, CNOT1, CELF2, ARHGEF7, GLUD1, ERLIN2,
RPL26, VAMP8, PRKCA, MSN, CTNNB1, EPN1, PDHB, KRT5, ANAPC7, MAP4K2, NAPA, AK2, PSMA7, GNAI3, PIK3C2A, ARF6, TOMM34, GSN, TOP1, STXBP5, FADD, PPIL1, RHOB, SNRPA, PRDX6,
LRP1B, EPHA7, PRRC2C, PICALM, HIPK1, MRPL19, ERBB2, SH2B2, TUBB4B, GNAZ, SF3B3, IKBKE, RBM10, PARP1, UBL5, GRIN2B, MYO1C, BLVRB, LCK, NUP205, SLC2A1, STX4, CHEK1, MAPK9, ANAPC5,
NRG3, PIN1, UBAP2L, RBM4, PKN1, HNRNPA2B1, BRD4, SPRR2A, NOLC1, STK38L, GSK3A, EIF2S3, FKBP4, FLNB, TNK1, MED28, PSMA6, MAPK8, RASA1, TXN, PPP2CA, CSE1L, C1QBP, MAP4K5, ALYREF,
MCM5, HCK, LRRC59, RPS20, DLG4, HNRNPAB, FASN, SRSF9, POLR1E, ATP5PO, RPS10, TAGLN2, PPIH, PAK4, OGT, RPL32, HNRNPU, PAK2, PHF5A, XRCC5, TGFBR1, PGAM5, MELK, NAPG, RPS13,
TPR, PTPN11, STIP1, MPRIP, RPL15, USP15, PRKCD, PES1, TCERG1, PFN1, NRG2, UBE2NL, CAPN1, YWHAH, SACK1A
